# exon-exon junction complex

Organism: Homo sapiens
Source: Harmonizome dataset COMPARTMENTS Text-mining Protein Localization Evidence Scores
Set type: cellular component
Association: protein-cellular component associations from automated text-mining of biomedical literature
Measurement: association by text-mining

A multi-subunit complex deposited by the spliceosome upstream of messenger RNA exon-exon junctions. The exon-exon junction complex provides a binding platform for factors involved in mRNA export and nonsense-mediated mRNA decay. (Gene Ontology, GO_0035145)

Genes (87):
MAGOHB, MAGOH, RNPS1, EIF4A3, UPF2, UPF1, UPF3B, RBM8A, SREK1IP1, NCBP2, UPF3A, NXF1, POLR2J, NCBP3, SLC45A3, DEK, ELK4, RAE1, POLR2F, DHX8, VNN1, FBXL3, MED8, ESRP1, MSH3,
BCLAF1, CKS2, PYM1, NCOA4, TPI1, SAP18, HRAS, KLK2, RGS12, EIF4A2, EIF4A1, CASP5, PABPN1, ATAD2, UBN1, EIF4E, STAU1, SFTPA2, GRIN1, PIK3R1, DDX19B, ACIN1, MYC, PDE4B, PRPF8,
MAPRE2, NXT1, PABPC1, LARGE1, SHB, HNRNPL, GNB1, IL31RA, ETV6, KCNH2, SFTPA1, DDX5, MSMB, NLGN1, ALYREF, TMPRSS2, PRSS1, PBX1, EIF4G1, KLKB1, TXNRD1, PIDD1, NPB, EP300, STMN2,
POU5F1, DHX9, DROSHA, ASXL1, GPX1, SNRPA, NUTF2, SLC17A5, PIK3CA, LINC00207, EIF4B, CCND2
